# benzbromarone

Organism: Homo sapiens
Source: DSigDB
Evidence: text mining of abstracts

Genes named with it (5):
- ABCC2 (ATP binding cassette subfamily C member 2): PMID 23402371, 23402371, 20441926, 21961530, 19853032, 20071452
- CDT1 (chromatin licensing and DNA replication factor 1): PMID 21530277, 21530277, 20441926, 19853032, 20135098, 20071452
- CYP2C8 (cytochrome P450 family 2 subfamily C member 8): PMID 23932726, 20962433, 23229783, 24594849, 24594849, 24594849
- SLC22A12 (solute carrier family 22 member 12): PMID 20486468, 20486468, 20560471, 21074513, 23291366, 20075570
- XDH (xanthine dehydrogenase): PMID 23534413, 24199570, 24656001, 24600205, 22126908, 21622823
